Organism: Drosophila melanogaster
Source: FlyBase gene groups

Members (14):
Nagk Hex-t2 Pfk Hex-A CG3534 Galk CG3544 Hex-C CG7328 CG11594 CG7551 CG13369 Pfrx CG17010

Gene group: Carbohydrate kinases (CHK)
Identifier: FBgg0001260
Parent terms: subgroup of Kinases (KIN)
